Transcription factor: ZFY (zinc finger protein Y-linked)
Species: Homo sapiens
Database: ChEA3 tissue library, all tissues
Content: genes co-expressed with the factor in samples of this tissue

Co-expressed genes (300):
IL21, SMG1P5, TRAV24, NR4A3, RP11-608O8.2, AC125232.1, TBC1D4, TRBV7-8, OSTCP8, AC092651.1, LETM1P2, THAP12, SMC6, SMG1P2, IL4, PNN, PGAM1P10, RPL9P32, CHSY1, CCND2, RP11-181C21.4, SLC7A5P1, IPO7P2, ZBTB32, BCL2A1,
TMEM115, RPL29P28, RP11-58K22.2, AC018463.4, EIF4BP6, RPS4Y1, NPM1P13, PPP4R2, IL7R, RP11-374M1.9, DCAKD, CCDC32, RP11-20I20.1, RP11-591L14.1, ZDHHC20, UTY, ARPC3P2, RP11-462B18.1, MRPL47, WDR46, RP11-108O10.8, NFKBID, CAAP1, IL33R, MLKL,
UBE2J2, THOC1, KDM5D, AC007318.5, USP9Y, GS1-124K5.9, SAMSN1, ZNF644, EIF1P6, NADK2, CYSLTR2, RAF1, IDI2, RP11-66N5.2, OSTCP6, DYRK3, SEPTIN7P8, RPL7AP38, PDCL3P5, RAB39A, TXLNGY, PRPF4, NXF1, AP000769.1, RP3-347M6.2,
WBP4, HSPD1P8, UBE2N, NDUFV2P1, ING2, RP11-382H24.2, FOXP1, RPL29P22, PTPRZ1, HSP90AB2P, GFI1, FNBP1, GOLGB1, GDPD4, SEPTIN7P3, DDX55, CDK4P1, USP26, TSPO2, ENPP7P8, TMEM132B, LMO7DN, CLIC2, UBE2F, DDX3Y,
GPR171, INHBA, MYH15, RINL, SCUBE3, RALGAPA1P1, AC011380.8, LHFPL3, ADPRS, RP11-165N19.2, MAP3K8, SPINK2, CTD-2083E4.5, CREM, RP11-412B14.2, CSNK2A3, RP11-325P15.2, AC013470.6, RPL7AP73, IL24, RP11-154D3.1, OR2C3, RP11-925D8.1, RP11-99A14.1, PPP1R2P1,
RP11-213G2.5, SLC30A5, AC092570.3, PHYHIPL, VAPA, GUSBP5, SLC15A2, GCNT1, SMG1P4, PLEK, RP11-15B17.2, EIF1AY, PRKY, RP5-1057J7.1, RRN3P3, AGFG1, DNAJC19P5, AC131097.4, APOLD1, RPL29P7, MTATP6P11, ARRB1, YWHAZP3, LYRM9, ACTG1P11,
ACTG1P2, IFT25, RP11-46H11.2, CEP164P1, FAM25G, CTC-308K20.4, PAXBP1, STARD5, RPL17P40, C6orf62, EAF2, SETD2, RP11-356M20.2, RP11-382N13.3, PPP1R2, NSMAF, NECAP2, RPL36AP10, KRT73, AC093616.4, RP1-21O18.3, ELF1, ANKRD17, OR11A1, VN1R82P,
RP11-744K17.3, CTD-2184D3.1, RPL7P57, RP11-382B18.5, TP53BP1, MARCKSL1P1, TRMT112P6, AP3M2, SH2B3, PSTPIP2, DDX31, RPL21P5, REL, RP11-927P21.5, RP1-281H8.3, KCTD9P2, CHSY3, MTCO1P11, TERB2, HSP90AB6P, CLEC1A, RP1-317E23.6, PDCL3P3, FBXL22, TANK,
RANP1, FAM180B, ZNF624, TPI1P3, RPS15AP17, YTHDF3, AC254944.1, NPM1P52, CTC-470C15.1, RLF, DDX5, MYO5BP2, VEZF1, RP11-85G20.1, XX-FW81066F1.2, SEPSECS, RP1-130G2.1, DMBT1L1, UBE2L2, JAK2, RPL21P10, RP11-166B2.1, SNX27, EXOSC3P1, BRAFP1,
SINHCAFP1, PHB1P21, TPT1P6, RP11-429P3.2, TCF3P1, DCTN4, POM121L9P, SDCBP, BACH1, CEP350, NFATC3, EPC2, OAZ3, NFATC2, RBM26, GRIP2, ARL2BP, RP11-360O19.5, PAIP2, CCDC91, GTF2F1, POLK, RP4-800G7.2, CD300LD, THAP12P1,
RP11-123K3.4, OLFM5P, RPL7AP28, APOL4, WBP11P1, HSPD1P5, MTND4LP30, RP11-113D6.10, KBTBD8, NPM1P31, RNF130, PRICKLE2, TRBV6-2, FBXL3, RP11-465B22.3, TTF1, NPM1P33, SON, CD99P1, CHMP2B, PPP3CC, RP11-831F12.3, GNA15, HAPSTR1, CTC-421K24.1,
GAPT, TMEM106A, STAT5B, NSFL1C, EEF1E1-BLOC1S5, HSPD1P2, NFATC1, RPL7AP10, PDCL3P6, ANXA2P3, RAB8B, AC018463.5, MIX23P3, FAM163A, NFE2L3P1, RP11-408P14.1, UBE2J1, RP11-781E19.1, NPM1P35, TPRKB, ANP32AP1, PDE5A, RP11-597D13.7, ADGRE5, RPL12P30
